Organism: Rattus norvegicus
Source: Rat Genome Database disease ontology annotations
Evidence codes: ISO sequence orthology

Genes annotated directly (1):
- Tp63 (tumor protein p63): ISO from OMIM; ISO from ClinVar PMID:10535733; ISO from CTD PMID:15748593

Disease: Rapp-Hodgkin syndrome
An ectodermal dysplasia characterized by abnormal development of ectodermal tissues including the skin, hair, nails, teeth and sweat glands and anhidrotic ectodermal dysplasia with cleft lip/palate.
Identifier: DOID:0060330
Synonyms: anhidrotic ectodermal dysplasia with cleft lip/palate; ectodermal dysplasia, Rapp-Hodgkin type; ectodermal dysplasia syndrome, Rapp-Hodgkin type; RHS
Parent terms: is a autosomal dominant disease; is a ectodermal dysplasia; is a syndrome; is a cleft palate; is a cleft lip
